Organism: Drosophila melanogaster
Source: Gene Ontology annotations
Aspect: biological process
Evidence codes: IMP mutant phenotype

Genes annotated directly (2):
- asp (abnormal spindle): involved in, IMP PMID:11283617
- polo (polo): involved in, IMP PMID:11283617

GO term: astral microtubule nucleation
The 'de novo' formation of an astral microtubule, in which tubulin heterodimers form metastable oligomeric aggregates, some of which go on to support formation of a complete microtubule.
Identifier: GO:0030954
Parent terms: is a astral microtubule organization; is a microtubule nucleation by microtubule organizing center
